Organism: Rattus norvegicus
Source: miEAA, GO Annotations indirect mature

microRNAs (6):
rno-miR-200a-3p rno-miR-212-3p rno-miR-335 rno-miR-7a-5p rno-miR-34a-3p rno-miR-132-3p

microRNA set: male genitalia development (GO:0030539)
